# Aminocaproic Acid Action Pathway

Organism: Homo sapiens
Source: PathWhiz, Enrichment Map gene sets

Genes (20):
- FGB (fibrinogen beta chain)
- PLG (plasminogen)
- F13A1 (coagulation factor XIII A chain)
- F2 (coagulation factor II, thrombin)
- FGA (fibrinogen alpha chain)
- PLAT (plasminogen activator, tissue type)
- KLKB1 (kallikrein B1)
- F11 (coagulation factor XI)
- F9 (coagulation factor IX)
- F5 (coagulation factor V)
- F7 (coagulation factor VII)
- F13B (coagulation factor XIII B chain)
- FGG (fibrinogen gamma chain)
- F10 (coagulation factor X)
- GGCX (gamma-glutamyl carboxylase)
- COL1A1 (collagen type I alpha 1 chain)
- F12 (coagulation factor XII)
- F3 (coagulation factor III, tissue factor)
- VKORC1 (vitamin K epoxide reductase complex subunit 1)
- F8 (coagulation factor VIII)

Identifier: PW000308
